Organism: Saccharomyces cerevisiae S288C
Source: Alliance of Genome Resources disease annotations
Evidence codes: IEA electronic annotation

Associated genes (1):
- SOD2 (superoxide dismutase SOD2): implicated via orthology, IEA based on Sod2 (Mmu)

Disease: Canavan disease
A leukodystrophy characterized by onset in early infancy, atonia of neck muscles, hypotonia, hyperextension of legs and flexion of arms, blindness, severe mental defect, megalocephaly, and death by 18 months on the average that has material basis in homozygous or compound heterozygous mutation in ASPA gene encoding aspartoacylase on chromosome 17p13.
Identifier: DOID:3613
Synonyms: ACY2 deficiency; Aminoacylase 2 Deficiency; ASPA Deficiency; Aspartoacylase Deficiency; Aspartoacylase Deficiency Disease; ASP Deficiency
Parent terms: is a autosomal recessive disease; is a leukodystrophy; is a Nervous System Heredodegenerative Disorders
